# MYF6

Organism: Homo sapiens
Source: Harmonizome dataset Pathway Commons Protein-Protein Interactions
Set type: interacting protein
Association: protein-protein associations from low-throughput or high-throughput protein-protein interaction data
Measurement: association by data aggregation

myogenic factor 6 (herculin). The protein encoded by this gene is a probable basic helix-loop-helix (bHLH) DNA binding protein involved in muscle differentiation. The encoded protein likely acts as a heterodimer with another bHLH protein. Defects in this gene are a cause of autosomal dominant centronuclear myopathy (ADCNM). [provided by RefSeq, May 2010] (NCBI Entrez Gene Database, 4618)

Genes (9):
ID2, CSRP3, CALM1, ID3, TCF3, ELSPBP1, ID1, TCF12, LAMTOR5

Link: http://www.ncbi.nlm.nih.gov/gene/4618
